Organism: Homo sapiens
Source: GeneSigDB
Tissue: ConsensusCancerGenes
Study organism: Human
Platform: N/A
Source paper: PMID 14993899, TableS11

Genes (365):
ELL, TAL1, TCF3, MYC, NCOA4, ATIC, CCND2, ERCC4, SSX2, ETV6, HOXC11, FANCE, HSPA1L, CHEK2, UROS, ARL6IP6, TBX3, ATM, NFKB2, EWSR1, EPS15, CBLB, JAK2, CCND1, MDM4,
BCL11A, SMARCA4, PAFAH1B2, IDH2, AGRN, CRLF2, MN1, SLC25A18, MEN1, FEV, COX6C, CEBPA, CBL, DDX23, CBFB, MTCP1, SOCS1, RET, TOP1, ROS1, RPN1, PIK3CA, BCL3, LIFR, CLTC,
FIP1L1, HOXA13, FUS, AKT2, KDM5C, NISCH, CDH11, SUZ12, MSH2, KIAA1549, MYH9, AC010859.1, DEK, MAFB, ARHGEF12, SDHB, DDX6, NOTCH2, TAF15, MLLT1, MUTYH, TPR, ERG, LCP1, ACSL3,
HNRNPA2B1, ETV4, FGFR3, FLI1, PBX1, FANCD2, SH3GL1, H4C9, LASP1, RPL22, NCOA1, ASPSCR1, GOLGA5, TFEB, CHN1, BCR, NUP214, PPARG, PRF1, CREB3L2, SET, SDHD, TSC1, BRCA2, CD79B,
WAS, SPARCL1, MYH11, SLC24A3, ASCC1, ASXL1, GOPC, SLC45A3, CLTCL1, EP300, SRGAP3, REL, ZNF521, NF1, SAMHD1, PRCC, RAP2A, HRAS, SMO, TCEA1, CREB1, KLK2, BTG1, MLF1, ETV1,
DIXDC1, USP6, CARS1, NSD1, ETV5, CIC, CDKN2C, MAP2K4, POU5F1, EIF4A2, HMGA1, NF2, BRD3, XPC, MDM2, NUMA1, ELK4, CTNNB1, ABL2, CHCHD7, IL2, PAX7, CD79A, GAS7, GPHN,
CREBBP, IDH1, RARA, OMD, BRAF, SYK, FANCG, DDIT3, FBXW7, KRAS, NOTCH1, HOXD11, PICALM, FANCF, PAX5, HLF, MLH1, MUC1, MSN, CCND3, PDE4DIP, BCL7A, JAK3, COCH, DDB2,
TET2, SSX4, BMPR1A, FGFR1, PIM1, ARNT, ELF4, MITF, PIK3R1, BCL6, RAP1GDS1, PMS1, MPL, IL6ST, BCL10, TPM3, RAF1, PML, WRN, CBLC, LHFPL6, CDK4, CANT1, ERCC2, MRTFA,
DICER1, ERBB2, HMGA2, CYLD, FANCC, GATA3, CARD11, FSTL3, BCL11B, GATA2, JAK1, TAL2, CDK6, TFRC, NSD3, HIP1, HOXA9, ELN, CRTC3, ATF1, THRAP3, ERCC5, CD74, RAD51B, EGFR,
TPM4, GNAS, HERPUD1, AFDN, MET, BCL9, HOOK3, DNAJC6, HOXD13, TRIP11, EZH2, BRD4, RECQL4, ITK, SOD1, NTRK1, GPC3, PAX8, MALT1, IGHG1, STK11, ABL1, PTEN, BLM, OLIG2,
TFG, TMPRSS2, CDH1, RANBP17, ERCC3, ZNF331, NACA, TP53, MLLT10, NONO, PSMC5, MYCN, SLC25A15, KDM5A, RBM15, TLX1, EXT1, IRF4, BRIP1, MYB, RUNX1, TNFAIP3, PER1, TNFRSF17, NPM1,
TSC2, NIN, JUN, EXT2, PMS2, FH, PDGFB, NR4A3, SDHC, POU2AF1, NSD2, MDS2, COL1A1, PALB2, APC, MAF, GNAQ, PTPN11, KDM6A, FCGR2B, NUP98, MAML2, ZNF384, LMO2, MYCL,
NRAS, MSH6, FLT3, BCL2, DDX5, VPS26B, TFE3, KMT2A, WT1, AKAP9, XPA, FOXL2, GLT1D1, TRIM27, PDGFRA, PAX3, KTN1, HOXC13, DDX10, PPP2R5A, NFIB, TCF12, PRKAR1A, PCM1, KDR,
LMO1, PCSK7, SSX1, TSHR, PLAG1, CHIC2, FANCA, BIRC3, API5, BUB1B, GMPS, CDX2, TCL1A, IKZF1, NCOA2, PDGFRB, IQSEC3, LPP, MLLT6, P2RY8, PHOX2B, VHL, LYL1, CCNA1, FGFR2,
SMARCB1, GATA1, KIT, SFPQ, RB1, NTRK3, BRCA1, PRDM16, HOXA11, CEP43, CBFA2T3, TTL, SS18, LCK, MLLT3

Signature: Futreal04_427genes_ConsensusCancerGenes
tumor suppressors : Tumor suppressors: both alleles of these genes need to be mutated for oncogenesis  oncogenes : Oncogenes: a single mutated allele is sufficient to contribute to oncogenesis  translocated cancer genes : Translocated cancer genes: genes mutated by translocation
